Organism: Homo sapiens
Source: Harmonizome dataset HMDB Metabolites of Enzymes
Set type: metabolite
Association: protein-metabolite associations by manual literature curation
Measurement: association by literature curation

Genes (77):
- ABCB4 (ATP binding cassette subfamily B member 4)
- APOA5 (apolipoprotein A5)
- ARFGAP1 (ARF GTPase activating protein 1)
- ATP10A (ATPase phospholipid transporting 10A (putative))
- ATP10B (ATPase phospholipid transporting 10B (putative))
- ATP10D (ATPase phospholipid transporting 10D (putative))
- ATP11A (ATPase phospholipid transporting 11A)
- ATP11B (ATPase phospholipid transporting 11B (putative))
- ATP11C (ATPase phospholipid transporting 11C (ATP11C blood group))
- ATP8A1 (ATPase phospholipid transporting 8A1)
- ATP8A2 (ATPase phospholipid transporting 8A2)
- ATP8B1 (ATPase phospholipid transporting 8B1)
- ATP8B2 (ATPase phospholipid transporting 8B2)
- ATP8B3 (ATPase phospholipid transporting 8B3)
- ATP8B4 (ATPase phospholipid transporting 8B4 (putative))
- ATP9A (ATPase phospholipid transporting 9A)
- BDH1 (3-hydroxybutyrate dehydrogenase 1)
- CEPT1 (choline/ethanolamine phosphotransferase 1)
- CHKA (choline kinase alpha)
- CHPT1 (choline phosphotransferase 1)
- CLC (Charcot-Leyden crystal galectin)
- LCAT (lecithin-cholesterol acyltransferase)
- LPCAT1 (lysophosphatidylcholine acyltransferase 1)
- LPCAT2 (lysophosphatidylcholine acyltransferase 2)
- LPCAT3 (lysophosphatidylcholine acyltransferase 3)
- LRAT (lecithin retinol acyltransferase)
- LYPLA1 (lysophospholipase 1)
- LYPLA2 (lysophospholipase 2)
- MOGAT2 (monoacylglycerol O-acyltransferase 2)
- PCTP (phosphatidylcholine transfer protein)
- PCYT1A (phosphate cytidylyltransferase 1A, choline)
- PCYT1B (phosphate cytidylyltransferase 1B, choline)
- PEBP1 (phosphatidylethanolamine binding protein 1)
- PEBP4 (phosphatidylethanolamine binding protein 4)
- PEMT (phosphatidylethanolamine N-methyltransferase)
- PITPNA (phosphatidylinositol transfer protein alpha)
- PITPNB (phosphatidylinositol transfer protein beta)
- PITPNM1 (phosphatidylinositol transfer protein membrane associated 1)
- PITPNM2 (phosphatidylinositol transfer protein membrane associated 2)
- PITPNM3 (PITPNM family member 3)
- PLA2G10 (phospholipase A2 group X)
- PLA2G12A (phospholipase A2 group XIIA)
- PLA2G12B (phospholipase A2 group XIIB)
- PLA2G15 (phospholipase A2 group XV)
- PLA2G1B (phospholipase A2 group IB)
- PLA2G2A (phospholipase A2 group IIA)
- PLA2G2C (phospholipase A2 group IIC)
- PLA2G2D (phospholipase A2 group IID)
- PLA2G2E (phospholipase A2 group IIE)
- PLA2G2F (phospholipase A2 group IIF)
- PLA2G3 (phospholipase A2 group III)
- PLA2G4A (phospholipase A2 group IVA)
- PLA2G4B (phospholipase A2 group IVB)
- PLA2G4C (phospholipase A2 group IVC)
- PLA2G4D (phospholipase A2 group IVD)
- PLA2G4E (phospholipase A2 group IVE)
- PLA2G4F (phospholipase A2 group IVF)
- PLA2G5 (phospholipase A2 group V)
- PLA2G6 (phospholipase A2 group VI)
- PLB1 (phospholipase B1)
- PLCD3 (phospholipase C delta 3)
- PLD1 (phospholipase D1)
- PLD2 (phospholipase D2)
- PLD3 (phospholipase D family member 3)
- PLD4 (phospholipase D family member 4)
- PLD6 (phospholipase D family member 6)
- PLSCR1 (phospholipid scramblase 1)
- PLSCR2 (phospholipid scramblase 2)
- PLSCR3 (phospholipid scramblase 3)
- PLSCR4 (phospholipid scramblase 4)
- PLSCR5 (phospholipid scramblase family member 5)
- PLTP (phospholipid transfer protein)
- PNPLA6 (patatin like domain 6, lysophospholipase)
- PTDSS1 (phosphatidylserine synthase 1)
- SCGB1A1 (secretoglobin family 1A member 1)
- SGMS1 (sphingomyelin synthase 1)
- SGMS2 (sphingomyelin synthase 2)

Gene list: PC(20:1(11Z)/20:4(8Z,11Z,14Z,17Z))
Link: http://www.hmdb.ca/metabolites/HMDB08313
